LINC01482
Homo sapiens, Enrichr library lncHUB lncRNA Co-Expression

Set type: genes whose expression correlates most with the named gene across public RNA-seq samples
Resource: https://amp.pharm.mssm.edu/lnchub/

Genes (100):
AGMO, SLC27A5, IL27, LPO, PROP1, OR4K2, SLC35G4, SERPINC1, AKR1D1, GYS2, GPLD1, FAM20A, ABHD1, ITIH1, SLCO1B3-SLCO1B7, MAT1A, CST4, HORMAD2, AMY1C, CYP2C8, AMY1A, CPB2, SLC2A2, HJV, MIP,
F13B, AQP9, SARDH, KLKB1, CST2, SLCO1B3, APOA5, RGSL1, RDH16, F9, GOLGA6B, SLC38A4, HTN3, GOLGA6A, CA5A, SMR3B, ABCG8, GOLGA6D, SLC35G3, SLC13A5, MASP2, UPB1, SMR3A, GOLGA6C, POU5F2,
SLC10A1, TLCD4, C8A, F5, CYP3A43, F11, CFHR4, NDST3, NR1I3, UGT2B10, PROC, ABCA6, ADH4, GLYCTK, SEC14L3, OR9Q1, APCS, STATH, CA6, PRR27, C8B, PRH2, TMEM225, PON3, CLDN14,
CST5, ADH6, CFHR5, HSD11B1, PON1, HTN1, CPN2, TAAR5, MBL2, HPX, CYP2C9, ARID3C, APOC4, TTC36, OR5W2, TTPA, AMY1B, CFHR2, PRH1, TOR1AIP2, BPIFA2, HAO1, ABCB11, ANG, CYP8B1
